# response to lipid

Organism: Mus musculus
Source: miEAA, miRPathDB GO Biological process mature

microRNAs (9):
mmu-miR-677-5p, mmu-miR-206-3p, mmu-miR-151-3p, mmu-miR-3078-5p, mmu-miR-135b-5p, mmu-miR-463-3p, mmu-miR-135a-5p, mmu-miR-378b, mmu-miR-1a-3p
